Organism: Homo sapiens
Source: Harmonizome dataset DISEASES Text-mining Gene-Disease Association Evidence Scores 2025
Set type: disease
Association: gene-disease associations from automated text-mining of biomedical literature
Measurement: association by text-mining

Genes (633):
SDHD, SDHB, SDHA, SDHAF2, TMEM127, SDHC, SYP, CHGA, NF1, RET, FH, EPAS1, SST, ENO2, EGLN1, MDH2, PNMT, MEN1, SDHAF1, MAX, KIF1B, CSDE1, IDH1, SSTR2, SLC25A11,
HIF1A, KIT, VHL, NCAM1, IDH2, ATRX, PDGFRA, TP53, EGLN2, POMC, HRAS, SLC6A2, MAML3, MTOR, SDHAF4, TH, PIK3CA, CD34, ANO1, GATA3, PPY, SDHAF3, BRAF, CD274, MYC,
GAST, EGLN3, AKT1, CD8A, PAX8, PIK3CG, PRKAR1A, PTEN, PIK3CB, PIK3CD, SSTR5, EIF5B, KRT7, SLC18A1, TFE3, SOX10, VIP, SLC2A1, FLCN, TERT, CTLA4, ASPSCR1, KRAS, CDKN1B, INSM1,
CD4, CTNNB1, CHGB, SSTR1, CDKN2A, DBH, LDHA, NKX2-1, EGFR, ELOC, CA9, GPR101, TG, FGFR1, PDCD1, ARNT, ERBB2, SSTR3, GAPDH, CALB2, CEACAM5, SUCNR1, PMS2, LAG3, MME,
REN, H3-3B, MLH1, KRT20, MSH2, MSH6, TSC2, VHLL, EPO, PHOX2B, NF2, DNMT3A, GCG, MGMT, BRCA1, MYCN, SETD2, PRL, PDCD1LG2, TGFB1, FOLH1, PKM, AIP, SSTR4, HAVCR2,
ACO2, ACTB, BRCA2, HIF3A, GNAS, DAXX, CD99, INS, H3-3A, NTRK1, TIGIT, DDC, CDC73, MITF, PC, SLC18A2, ELOB, CD99L2, GHRH, CCND1, BCL2, CHEK2, CUL2, ISL1, GOT2,
KMT2D, SIGLEC15, H3C12, STAT3, BAP1, PTH, MDM2, NKAPD1, ACLY, ACO1, TET2, KDM4A, CD68, GFAP, CCK, L2HGDH, GLS, TP53I13, EWSR1, KDR, PXDN, PXDNL, H3-4, NRAS, H3-5,
STK11, H3C13, ATM, CDX2, IGF1R, PECAM1, IGF2, SNAI1, TRDMT1, SMARCB1, ESR1, TCHP, IGF1, DNMT3B, IDH3B, DNMT1, CDK4, PBRM1, GLS2, PDGFRB, EPCAM, CS, MYOG, HSP90AA1, MUTYH,
PGR, HSP90AB1, CDH1, GRP, ISCU, MXD1, HSCB, PARP1, DICER1, P4HA1, ALK, NTRK3, CALD1, SNED1, KEAP1, IFNG, PDK1, EZH2, FLT1, SLC16A4, P4HA2, KDM4B, UBTF, FDX1, ARID1A,
KCNJ5, SLC1A5, HK2, TBX19, COX4I2, SMARCA4, OGDH, ALB, SLC2A3, SRC, MS4A4A, CD276, IL6, AFP, KRT8, YAP1, SCO2, SCG2, USP8, STAT6, SLC16A3, NPY, TIMM8B, WT1, CRH,
EGF, PIK3C3, NDUFS2, EP300, PALB2, CDK1, FLT3, DLAT, CYP11B2, TET1, IDO1, KRT5, ZEB1, SUCLG2, CDH2, KRT19, USP48, TIGAR, MAF, PDE11A, CDKN2B, CD44, LIAS, CYP11B1, SSR2,
PLK1, CD163, TKFC, ATP12A, JUN, ATP4A, PTPRC, PRKACB, UQCRFS1, VSIG4, ZNF367, CSF1R, SOX2, POLE, RBX1, SNAI2, CXCR4, CYCS, FTO, VIM, SLC16A1, PRKACA, TNF, CANX, MAPK3,
NFE2L2, FOXM1, COXFA4, PHGDH, FGFR3, ATPAF2, ACSS1, GRPR, KDM4C, D2HGDH, PGK1, MET, PRKACG, TMEM70, SATB2, DLD, RPS6KB1, ACSS2, VSIR, PDHA1, NDUFS8, PFKM, CD8B, JAK2, ATP2B3,
ETV6, MYO5B, NDUFA5, POTEF, TAC1, AR, CD86, KDM4D, TSC1, NDUFS1, TNFRSF14, ALKBH5, TTN, E2F1, PIH1D2, PTCH1, FANCD2, NTS, CABLES1, LIPT1, CREB1, NFKB1, RASA1, CDK6, MKI67,
SLC3A2, EPOR, SMAD4, HELLS, PPARGC1A, SLC7A5, BTLA, MMUT, VDAC1, BCS1L, SUCLG1, COMT, PDE8B, SLC7A11, CCR8, NAB2, KDM6A, SHMT2, NGFR, CENPA, TWIST1, MB, NFU1, YTHDF1, ABL1,
BARD1, ADORA2A, LIPT2, CDKN2C, FN1, PFKFB3, CD3D, GDNF, STAT5A, PDHB, KDM6B, HLA-DRA, NDUFS3, RBM15, NOTCH1, PCNA, NGF, SCT, YTHDF2, GAL, MUC16, MAOA, ZNF517, KRT18, METTL3,
CASP3, KDM1A, PTHLH, STAT5B, LYRM4, MYOD1, MC3R, NDUFV1, MMP9, POLD1, IL2, BPGM, CDKN1A, CDKN1C, ANXA5, IBA57, LRP1B, NANOG, SUCLA2, LMNA, TGFA, GSK3B, HDAC9, SIRT3, BAX,
POU5F1, MAOB, FGFR2, LONP1, COX10, FGF2, CTCF, DNAH8, IFNA2, TOP2A, LRRC63, UQCRC2, CCKBR, GIPC2, IFNA1, LOC112694756, TBL1X, IL10, AUNIP, UQCRC1, FASN, FBP1, SCO1, ICOS, KRTAP4-3,
ALDOA, HLA-DPA1, NDUFA2, KDM5C, MERTK, PRR16, COX6B1, LAIR1, CD48, KMT2C, NDUFB8, KLK3, LYRM7, MMP2, CIAO3, ALKBH1, NELFE, EIF4EBP1, DRD2, PDP2, IFNA13, HOXB13, RECQL4, FGFR4, AURKA,
KDM5A, COX4I1, MAP2K1, CCNB1, BUB1B, CD80, ACE, IFNA17, NFIC, CNTN4, HNRNPA2B1, NNMT, TET3, HHLA2, RASSF1, COMMD6, BIRC5, SLC25A1, TP63, MTHFD2, LZTR1, PMS1, MTHFD1, NDUFS4, CDK2,
LGALS9, BNIP3, ERCC6L, CD28, IFNA14, SHH, IFNA16, IFNA7, IFNA10, IFNA6, RASSF5, IFNA8, IFNA21, NES, IFNA5, COXFA4L2, SIRT5, NUTM1, IFNA4, YY1, NUBPL, VTCN1, CASP8, PAX2, GIPR,
CD70, PTK2, YTHDC1, FANCE, RAD51, BUB1, GZMA, FANCA, TXN, PPARA, ARID1B, TGFBR1, TYR, RAD51C, CCNB2, KIAA1671, ELAVL1, PROM1, CDKN3, TWSG1, ABCA1, ZEB2, ARNT2, VIRMA, BOLA3,
NDUFS7, B3GAT1, GZMB, PPARG, CACNA1D, SURF1, ANLN, MLH3, CD1C, ISCA2, FOXP3, ENTPD1, SIRT1, SLC25A10, STAT1, TNFRSF18, RUNX1, SFXN3, GPC3, CSMD3, MPC2, PTTG1, NR3C2, HIF1AN, TWIST2,
COA3, CD244, VIPR2, RPTOR, TFAM, BCL2L1, KIF2C, MSH3, CD200, RELA, VIPR1, COX6A1, LOX, P4HA3, KITLG, ATP5IF1, TNFRSF8, GLUD1, NFS1, FKBP9, PRMT5, AXIN2, HOOK3, TGDS, UCHL1,
RUMY2, PTGDR, FLT4, IDH3A, KRTAP10-1, KLLN, FBXW7, ATP1A4, ZNF430, CD96, NTHL1, ISCA1, PYY, WWTR1, ETV1, ADM, PRODH, FNIP1, LRTOMT, DLK1, IDH3G, NR5A1, SIRT4, TACC1, SETDB1,
IMMT, SLC25A45, FGF4, CDH17, ASL, ATP5F1B, AMACR, BCL6

Gene set: Paraganglioma
Xref MGI. (Human Disease Ontology, DOID_0050773)
